Structure: ABprapappp
Species: Caenorhabditis elegans
Database: Alliance of Genome Resources curated wild-type expression
Description: embryonic cell
Identifier: WBbt:0006587
Parent terms: is a embryonic cell

Genes expressed here (3):
- egl-18 (Putative transcription factor egl-18): (Nematoda Life Stage, in situ reporter) PMID:11532911
- elt-6 (Transcription factor elt-6): (Nematoda Life Stage, in situ reporter) PMID:11532911
- ten-1 (EGF-like domain-containing protein;Teneurin-1;Tox-GHH domain-containing protein): (Nematoda Life Stage, in situ reporter) PMID:15936327
